ZNF285 (zinc finger protein 285)
Homo sapiens, ChEA3, ARCHS4 co-expression library

Content: the 300 genes whose expression follows the factor's most closely across public RNA-seq samples

Co-expressed genes (300):
IGLJ5, CDADC1, ZNF471, PACRG, POU5F1P7, EFCAB3, FAM228B, AP3B2, CFAP69, FBXO15, CCDC122, COX5BP8, GRIP1, NXNL2, PCDHB1, ASPA, CYP46A1, PDE11A, ZDHHC15, HTN1, DCX, TMEM212, ZBTB8B, KIF6, CCDC90B,
PCDHA4, KCNV1, SRIP2, ZNF705A, DEFA7P, ITPRID1, PGBD4, SPTLC3, KIR3DX1, MCF2L2, SLC22A25, HNRNPA1P54, ASB3, AP4S1, FAUP2, SPATA17, INTU, FBXO48, CCDC169, ABCB9, ZNF37A, ZNF333, EPHX4, SRIP3, MTND4LP25,
CA5A, HYKK, RPS28P1, WTIP, SPATA6L, CCDC125, ZNF670-ZNF695, EFCAB6, MOGAT3, GALR1, NPFFR1, OLA1P3, INO80C, ABCA9, TCF23, FAM221A, AKR1B15, PKD1L2, PDZD7, ZNF713, TIGD1, TEX9, ZNF774, CCDC30, HTN3,
U2AF2, NUGGC, GADL1, POTEC, RILPL1, ZNF793, UPF1, ZNF66, CNR2, TRAPPC3L, MYO3B, ZNF891, SHISA9, PAAF1, FGF13, CRB1, CEP41, HTRA4, TMC2, ACOT11, IGFL4, FRK, SUZ12P1, SZRD1, STPG1,
F2RL3, OR7D2, ALG14, PPP5D1P, ATXN7L3, FAM227A, ZNF519, ZBTB8A, TRIM72, MTHFD2P1, EFCAB12, SHOX, GTF2IP7, TMEM169, TSLIG3C, MOGS, CATSPERG, LHFPL5, ZNF37BP, GSTO2, HCAR1, NOP9, ZSCAN30, GPLD1, TRIM73,
ZNF70, ZNF26, RHD, EIF4G1, TMEM266, TCAF2, INPPL1, GRAMD4P3, TFAP4, ADAMTSL3, ZNF688, ISY1-RAB43, TPH2, RGSL1, LDHAL6CP, SERAC1, ZNF480, FOXL2NB, TCTN1, RDH16, FOXP1, ADAM32, GANAB, DYNAP, GPR137C,
HDGF, RBM22P2, SRD5A1, SLFN12L, APH1A, BCL9P1, CRPPA, CDKL1, TMEM68, NACC1, RNFT2, MGAT4C, DMAC2L, SCLY, ZNF382, TTC7B, LRRC74B, EFR3B, SLC14A2, PRRC2A, LRRC59, NIM1K, TLCD2, MAS1, CA5B,
CEP43, ZSWIM1, RAB1B, AMN1, OPRM1, NUCB1, PLA2G4C, FLII, WDPCP, ZNF969P, CPEB1, MARVELD2, SMG5, DAAM1, GTF2IRD2, PRPF19, CYP27C1, POU5F2, CFAP92, TRAF7, STOML1, ODF2L, PRKCSH, HMGN1P14, RPAP2,
EPPIN, MAGI2, TOGARAM2, CCNB3P1, CLN5, RAB35, SLC9A4, PPIAL4G, ANKLE1, ZNF99, CECR7, SKINT1L, KCNE4, GDPGP1, SCRG1, PCDHA9, ACBD7, ZNF850, PDCD6IPP2, STK33, ZNF562, PCBD2, MARCKSL1P2, MINK1, AKT1,
VN1R28P, ZNF716, SDF4, NFE2L1, RPS3AP46, GLIPR1L2, PBX2, HECW1, KCTD19, ZNF557, TRAPPC2, TUBA1A, ERCC4, CHMP4B, HNRNPUL1, ANKS4B, MTO1, BLTP2, P4HB, KDM5C, OR11A1, DRC8, DELEC1, ZDHHC5, UBTFL11,
ZNF674, PPP6R1, CDH7, RAD23B, NPAP1, DUXAP2, MORN3, FAM120A, IZUMO2, UNGP1, ZNF556, TRMT9B, EYS, ZNF829, ACIN1, CYB5R5, PPP1R9B, PUS7L, MYLK3, DAZAP1, WHAMMP3, WDR1, IRAK1BP1, TMEM105, SYT14,
GPR85, BCDIN3D, LRRC49, ZNF665, MYH9, PTGIR, ZNF431, MEIOC, SEC61A1, MIPOL1, RAD52, GSDMA, GALNTL5, SEPTIN9, TAOK2, PCDHGA8, ZNF621, SLC60A2P1, NELFB, CHCHD4P5, SART1, ZNF506, INTS1, TCEANC2, BAG6
